Organism: Mus musculus
Source: Alliance of Genome Resources disease annotations
Evidence codes: IEA electronic annotation; TAS traceable author statement

Associated genes (10):
- Arid1a (AT-rich interaction domain 1A): implicated, TAS (Arid1a<tm1.1Mag>) PMID:26806701
- Arid1b (AT-rich interaction domain 1B): implicated via orthology, IEA based on ARID1B (Hsa)
- Bicra (BRD4 interacting chromatin remodeling complex associated protein): implicated via orthology, IEA based on Bicra (Dme)
- Phf10 (PHD finger protein 10): implicated via orthology, IEA based on e(y)3 (Dme)
- Smarcc1 (SWI/SNF related BAF chromatin remodeling complex subunit C1): implicated via orthology, IEA based on mor (Dme)
- Smarcc2 (SWI/SNF related BAF chromatin remodeling complex subunit C2): implicated via orthology, IEA based on mor (Dme)
- Smarcd1 (SWI/SNF related BAF chromatin remodeling complex subunit D1): implicated via orthology, IEA based on Bap60 (Dme)
- Smarcd2 (SWI/SNF related BAF chromatin remodeling complex subunit D2): implicated via orthology, IEA based on Bap60 (Dme)
- Smarcd3 (SWI/SNF related BAF chromatin remodeling complex subunit D3): implicated via orthology, IEA based on Bap60 (Dme)
- Sox11 (SRY (sex determining region Y)-box 11): implicated via orthology, IEA based on sox11a (Dre)

Further genes annotated to more specific terms (6):
- Arid2 (AT-rich interaction domain 2)
- Dpf2 (double PHD fingers 2)
- Smarca4 (SWI/SNF related, matrix associated, actin dependent regulator of chromatin, subfamily a, member 4)
- Smarcb1 (SWI/SNF related BAF chromatin remodeling complex subunit B1)
- Smarce1 (SWI/SNF related BAF chromatin remodeling complex subunit E1)
- Sox4 (SRY (sex determining region Y)-box 4)

Disease: Coffin-Siris syndrome
An autosomal dominant intellectual developmental disorder that is characterized by mental retardation associated with coarse facial features, hypertrichosis, sparse scalp hair, and hypoplastic or absent fifth fingernails or toenails.
Identifier: DOID:1925
Synonyms: Coffin Siris/intellectual disability; CSS; dwarfism-onychodysplasia; fifth digit syndrome; short stature-onychodysplasia
Parent terms: is a autosomal dominant intellectual developmental disorder; is a syndrome; is a hypertrichosis; is a Facies; is a Congenital Hand Deformities; is a Micrognathism; is a Multiple Abnormalities
Child terms with annotated genes: Coffin-Siris syndrome 1 (2); Coffin-Siris syndrome 2 (2); Coffin-Siris syndrome 3 (1); Coffin-Siris syndrome 4 (1); Coffin-Siris syndrome 9 (1); Coffin-Siris syndrome 6 (1); Coffin-Siris syndrome 8 (1); Coffin-Siris syndrome 5 (1); Coffin-Siris syndrome 7 (1); Coffin-Siris syndrome 12 (1); Coffin-Siris syndrome 10 (1); Coffin-Siris syndrome 11 (1)
